GO term: pancreatic A cell differentiation
Species: Canis lupus familiaris
Database: Gene Ontology annotations
Description: The process in which relatively unspecialized cells acquire specialized structural and functional features of a pancreatic A cell. A pancreatic A cell is a cell in the pancreas that secretes glucagon.
Identifier: GO:0003310
Synonyms: pancreatic alpha cell differentiation
Parent terms: is a enteroendocrine cell differentiation; part of endocrine pancreas development
Child terms with annotated genes: pancreatic A cell development (1)
Aspect: biological process
Evidence codes: IEA electronic annotation

Genes annotated directly (1):
- RFX6 (regulatory factor X6): involved in, IEA

Further genes annotated to more specific terms (1):
PAX6
